Organism: Homo sapiens
Source: Enrichr library Jensen DISEASES Curated 2025
Set type: genes associated with a disease
Resource: http://diseases.jensenlab.org/

Genes (26):
- APCS (amyloid P component, serum)
- APOA4 (apolipoprotein A4)
- APOE (apolipoprotein E)
- CALCA (calcitonin related polypeptide alpha)
- CALCB (calcitonin related polypeptide beta)
- CHGB (chromogranin B)
- DUOX2 (dual oxidase 2)
- DUOXA2 (dual oxidase maturation factor 2)
- FOXE1 (forkhead box E1)
- GLIS3 (GLIS family zinc finger 3)
- IGSF1 (immunoglobulin superfamily member 1)
- IRS4 (insulin receptor substrate 4)
- IYD (iodotyrosine deiodinase)
- KMT2D (lysine methyltransferase 2D)
- NKX2-1 (NK2 homeobox 1)
- NKX2-5 (NK2 homeobox 5)
- PAX8 (paired box 8)
- SLC26A4 (solute carrier family 26 member 4)
- SLC5A5 (solute carrier family 5 member 5)
- TBL1X (transducin beta like 1 X-linked)
- TG (thyroglobulin)
- THRA (thyroid hormone receptor alpha)
- TPO (thyroid peroxidase)
- TRHR (thyrotropin releasing hormone receptor)
- TSHB (thyroid stimulating hormone subunit beta)
- TSHR (thyroid stimulating hormone receptor)

Gene list: THYROID GLAND DISEASE
